combined oxidative phosphorylation deficiency 24
Caenorhabditis elegans, Alliance of Genome Resources disease annotations

A combined oxidative phosphorylation deficiency typically characterized by delayed neurodevelopment, refractory seizures, hypotonia, and hearing impairment that has material basis in homozygous or compound heterozygous mutation in the NARS2 gene on chromosome 11q14.1.

Identifier: DOID:0111485
Synonyms: COMBINED OXIDATIVE PHOSPHORYLATION DEFECT TYPE 24; COXPD24
Parent terms: is a autosomal recessive disease; is a combined oxidative phosphorylation deficiency
Evidence codes: IEA electronic annotation

Associated genes (1):
- nars-2 (Aminoacyl-transfer RNA synthetases class-II family profile domain-containing protein): implicated via orthology, IEA based on NARS2 (Hsa)
